KEGG_BASE_EXCISION_REPAIR
Homo sapiens, MSigDB 2026.2.Hs, KEGG legacy pathways

Base excision repair. Base excision repair (BER) is the predominant DNA damage repair pathway for the processing of small base lesions, derived from oxidation and alkylation damages. BER is normally defined as DNA repair initiated by lesion-specific DNA glycosylases and completed by either of the two sub-pathways: short-patch BER where only one nucleotide is replaced and long-patch BER where 2-13 nucleotides are replaced. Each sub-pathway of BER relies on the formation of protein complexes that assemble at the site of the DNA lesion and facilitate repair in a coordinated fashion. This process of complex formation appears to provide an increase in specificity and efficiency to the BER pathway, thereby facilitating the maintenance of genome integrity by preventing the accumulation of highly toxic repair intermediates.

Exact source: hsa03410

Members (35):
TDG PCNA PARP2 PARP4 PARP3 MUTYH NEIL3 FEN1 HMGB1 MBD4 MPG SMUG1 POLD2 POLE3 HMGB1P1 POLD1 POLE2 LIG3 APEX2 POLD4 LIG1 NEIL2 POLE4 HMGB1P40 POLL
OGG1 POLB NEIL1 PARP1 NTHL1 POLE XRCC1 POLD3 APEX1 UNG
